Organism: Dictyostelium discoideum
Source: Gene Ontology annotations
Aspect: biological process
Evidence codes: IBA biological aspect of ancestor; IEA electronic annotation

Genes annotated directly (2):
- DDB_G0285377 (hypothetical protein): involved in, IBA
- pelo (eukaryotic release factor 1 family protein): involved in, IEA

GO term: nuclear-transcribed mRNA catabolic process, non-stop decay
The chemical reactions and pathways resulting in the breakdown of the transcript body of a nuclear-transcribed mRNA that is lacking a stop codon.
Identifier: GO:0070481
Synonyms: non-stop decay; non-stop mRNA decay; nonstop mRNA decay; nuclear-transcribed mRNA breakdown, non-stop decay; nuclear-transcribed mRNA catabolism, non-stop decay; nuclear-transcribed mRNA degradation, non-stop decay
Parent terms: is a nuclear-transcribed mRNA catabolic process
